Organism: Homo sapiens
Source: Harmonizome dataset GO Biological Process Annotations 2015
Set type: biological process

Genes (11):
- OSR1 (odd-skipped related transcription factor 1)
- PAX8 (paired box 8)
- CALB1 (calbindin 1)
- AQP1 (aquaporin 1 (Colton blood group))
- POU3F3 (POU class 3 homeobox 3)
- PKD1 (polycystin 1, transient receptor potential channel interacting)
- WNT7B (Wnt family member 7B)
- PAX2 (paired box 2)
- PKD2 (polycystin 2, transient receptor potential cation channel)
- UMOD (uromodulin)
- ACAT1 (acetyl-CoA acetyltransferase 1)

Gene list: metanephric tubule development
The progression of a metanephric tubule over time, from its initial formation to the mature structure. A metanephric tubule is an epithelial tube that is part of the metanephros. (Gene Ontology, GO_0072170)
Link: http://amigo.geneontology.org/amigo/term/GO:0072170
